Other cataract
Homo sapiens, DisGeNET, all sources

UMLS: C0029531
Class: Disease or Syndrome

Score 0.1 to 0.3 (32):
ADAM10, AKR1B1, ANXA1, BRCA2, CASP3, CASP9, CAT, CCK, CRYAA, CRYAB, CRYBA4, CRYGA, CRYGD, CTH, FDFT1, G6PD, GJA3, GJA8, GCLC, GPX1, NR3C1, GSR, IL18, LIM2, PAX6,
MAP2K1, CCL11, SLC2A3, SLC9A1, SORD, XDH, DNASE2B
